Organism: Macaca mulatta
Source: Gene Ontology annotations
Aspect: biological process
Evidence codes: IEA electronic annotation

Genes annotated directly (3):
- EGF (epidermal growth factor): involved in, IEA
- MAPK3 (mitogen-activated protein kinase 3): involved in, IEA
- SHH (sonic hedgehog signaling molecule): involved in, IEA

GO term: negative regulation of cholesterol efflux
Any process that decreases the frequency, rate or extent of cholesterol efflux. Cholesterol efflux is the directed movement of cholesterol, cholest-5-en-3-beta-ol, out of a cell or organelle.
Identifier: GO:0090370
Parent terms: is a regulation of cholesterol efflux; is a negative regulation of cholesterol transport
Regulates: negatively regulates cholesterol efflux
